# SAGA complex

Organism: Candida tropicalis MYA-3404
Source: Gene Ontology annotations
Aspect: cellular component
Evidence codes: IEA electronic annotation

A SAGA-type histone acetyltransferase complex that deubiquitinates H2A and/or H2B. This complex is organized into several functional submodules: a structural core including the activator binding module and consisting of ADA1 or a homolog, members of the SPT and TAF protein families as well as promotor recruitment factor TRRAP/TRA1, a histone acetyltransferase (HAT) module consisting of GCN5/KAT2A or PCAF/KAT2B, ADA2, ADA3/NGG1, and SGF29 or homologues thereof, a histone deubiquitinase (DUB) module consisting of ATXN7/SGF73, ATXN7L3/SGF11, ENY2/SUS1 and USP22/UBP8 or homologues thereof, and in some taxa a splicing module consisting of SF3B3 and SF3B5 or homologues thereof (not in fungi). In budding yeast also contains Spt8 which distinguishes it from SAGA-like (SLIK) complex (GO:0046695).

Genes annotated directly (1):
- SPT3 (transcriptional regulator): part of, IEA

Identifier: GO:0000124
Synonyms: Spt-Ada-Gcn5-acetyltransferase complex
Parent terms: is a SAGA-type complex; is a peptidase complex
